GO term: visual learning
Species: Bos taurus
Database: Gene Ontology annotations
Description: Any process in an organism in which a change in behavior of an individual occurs in response to repeated exposure to a visual cue.
Identifier: GO:0008542
Parent terms: is a visual behavior; is a associative learning
Aspect: biological process
Evidence codes: IEA electronic annotation; ISS sequence or structural similarity

Genes annotated directly (2):
- PLN (phospholamban): involved in, ISS; IEA
- FOXB1 (forkhead box B1): involved in, ISS; IEA

Genes annotated directly: involved in, IEA (8):
DEAF1, CHRD, NDRG4, NOG, SYNPO, CHRNB2, NETO1, TUBA1A
